Organism: Mus musculus
Source: Enrichr library MGI Mammalian Phenotype 2017
Set type: genes associated with a phenotype

Genes (12):
- Col1a2 (collagen, type I, alpha 2)
- Enam (enamelin)
- Esr1 (estrogen receptor 1 (alpha))
- Klf10 (Kruppel-like transcription factor 10)
- Nlrp3 (NLR family, pyrin domain containing 3)
- Notch2 (notch 2)
- Pdia3 (protein disulfide isomerase associated 3)
- Ppib (peptidylprolyl isomerase B)
- Runx3 (runt related transcription factor 3)
- Terc (telomerase RNA component)
- Wnt16 (WNT family member 16)
- Wwox (WW domain-containing oxidoreductase)

Set: MP:0010968 decreased compact bone area
